Organism: Homo sapiens
Source: Human Phenotype Ontology gene annotations

Genes with this phenotype in their diseases (1):
- FBLN5 (fibulin 5): cutis laxa, autosomal recessive, type 1A (OMIM:219100, 1/1)

Further genes annotated to more specific terms (10):
CCDC91, GGCX, CYP26C1, ELN, LTBP1, ATP6V1A, EFEMP2, ATP6V1E1, ATP6V0A2, ALDH18A1

Phenotype: Abnormal cutaneous elastic fiber morphology
Any structural anomaly of the elastic fibers of the skin. Elastic fibers are the essential extracellular matrix macromolecules comprising an elastin core surrounded by a mantle of fibrillin-rich microfibrils.
Identifier: HP:0025082
Synonyms: Abnormal cutaneous elastic fibre morphology
Parent terms: is a Abnormal skin morphology
Child terms with annotated genes: Fragmented elastic fibers in the dermis (11)
